GO0010821 regulation of mitochondrion organization
Rattus norvegicus, miEAA, miRWalk GO mature

microRNAs (1):
- rno-miR-290
